microRNA set: GO0050773 regulation of dendrite development
Species: Homo sapiens
Database: miEAA, miRWalk GO mature

microRNAs (34):
hsa-miR-372-3p hsa-miR-30a-5p hsa-miR-149-5p hsa-miR-148b-3p hsa-miR-222-3p hsa-miR-23b-3p hsa-miR-18a-3p hsa-miR-93-3p hsa-miR-188-5p hsa-miR-138-5p hsa-miR-455-3p hsa-miR-124-3p hsa-miR-340-5p hsa-miR-34a-5p hsa-miR-877-3p hsa-miR-18a-5p hsa-miR-215-5p hsa-miR-196a-5p hsa-miR-302b-3p hsa-miR-193b-3p hsa-miR-1-3p hsa-miR-26b-5p hsa-miR-200c-3p hsa-miR-155-5p hsa-miR-32-5p
hsa-miR-941 hsa-miR-615-3p hsa-miR-92a-3p hsa-miR-29c-3p hsa-miR-186-5p hsa-miR-192-5p hsa-miR-16-5p hsa-miR-335-5p hsa-miR-98-5p
